ank1
Homo sapiens, Harmonizome dataset GeneRIF Biological Term Annotations

ankyrin 1, erythrocytic. Ankyrins are a family of proteins that link the integral membrane proteins to the underlying spectrin-actin cytoskeleton and play key roles in activities such as cell motility, activation, proliferation, contact and the maintenance of specialized membrane domains. Multiple isoforms of ankyrin with different affinities for various target proteins are expressed in a tissue-specific, developmentally regulated manner. Most ankyrins are typically composed of three structural domains: an amino-terminal domain containing multiple ankyrin repeats; a central region with a highly conserved spectrin binding domain; and a carboxy-terminal regulatory domain which is the least conserved and subject to variation. Ankyrin 1, the prototype of this family, was first discovered in the erythrocytes, but since has also been found in brain and muscles. Mutations in erythrocytic ankyrin 1 have been associated in approximately half of all patients with hereditary spherocytosis. Complex patterns of alternative splicing in the regulatory domain, giving rise to different isoforms of ankyrin 1 have been described. Truncated muscle-specific isoforms of ankyrin 1 resulting from usage of an alternate promoter have also been identified. [provided by RefSeq, Dec 2008] (NCBI Entrez Gene Database, 286)

Set type: biological term
Association: gene-biological term associations from literature-supported statements describing functions of genes
Measurement: association by literature curation

Genes (2):
ANK1, OBSCN
